Phenotype: decreased heart right ventricle size
Species: Mus musculus
Database: Mouse Genome Informatics, Mammalian Phenotype annotations of single-gene genotypes
Description: less than average size of the right ventricle compared to the average for a particular population
Identifier: MP:0003649
Synonyms: decreased right ventricle size; reduced right ventricle
Parent terms: is a abnormal heart right ventricle size; is a decreased heart ventricle size
Child terms with annotated genes: decreased heart right ventricle weight (1); heart right ventricle hypoplasia (20)

Genes whose perturbation gives this phenotype (12):
- 5430431A17Rik (RIKEN cDNA 5430431A17 gene): 5430431A17Rik<em1Doca>/5430431A17Rik<em1Doca> PMID:30177572
- Baiap2 (brain-specific angiogenesis inhibitor 1-associated protein 2): Baiap2<Gt(XG757)Byg>/Baiap2<Gt(XG757)Byg> PMID:28067313
- Cela2a (chymotrypsin-like elastase family, member 2A): Cela2a<tm1Bdr>/Cela2a<tm1Bdr> PMID:28386233
- Dnah11 (dynein, axonemal, heavy chain 11): Dnah11<avc4>/Dnah11<avc4> PMID:20511334
- Flna (filamin, alpha): Flna<Dilp2>/Y PMID:16825286
- Hand2 (heart and neural crest derivatives expressed 2): Hand2<tm2Eno>/Hand2<tm2Eno> PMID:19211672
- Has2 (hyaluronan synthase 2): Has2<tm1Jam>/Has2<tm1Jam> PMID:10930438
- Hhex (hematopoietically expressed homeobox): Hhex<tm1Cwb>/Hhex<tm1Cwb> PMID:15459110
- Ift172 (intraflagellar transport 172): Ift172<tm1Lmgd>/Ift172<tm1Lmgd> PMID:18930042
- Mapk7 (mitogen-activated protein kinase 7): Mapk7<tm1Wnt>/Mapk7<tm1Wnt> PMID:12221099
- Mirc1: Mirc1<tm1.2Tyj>/Mirc1<tm1.2Tyj> PMID:21145505
- Nipbl (NIPBL cohesin loading factor): Nipbl<Gt(RRS564)Byg>/Nipbl<+> PMID:27606604

Further genes annotated to more specific terms (20):
- b2b1163Clo
- b2b1200Clo
- b2b1519Clo
- b2b1639Clo
- b2b2736Clo
- b2b520Clo
- b2b913Clo
- Cfc1 (cryptic, EGF-CFC family member 1)
- Cntrl (centriolin)
- Dnah5 (dynein, axonemal, heavy chain 5)
- Fgfr2 (fibroblast growth factor receptor 2)
- Fitm2 (fat storage-inducing transmembrane protein 2)
- Mmachc (methylmalonic aciduria cblC type, with homocystinuria)
- Mmp21 (matrix metallopeptidase 21)
- Nek8 (NIMA (never in mitosis gene a)-related expressed kinase 8)
- Pitx2 (paired-like homeodomain transcription factor 2)
- Sc5d (sterol-C5-desaturase)
- Sinhcaf (SIN3-HDAC complex associated factor)
- Slit2 (slit guidance ligand 2)
- Tmem67 (transmembrane protein 67)
